Disease: Illusions
Species: Homo sapiens
Database: DisGeNET, all sources
UMLS: C0020903
Class: Mental or Behavioral Dysfunction

Score below 0.1, mostly text-mined (6):
- APOE (apolipoprotein E)
- KITLG (KIT ligand)
- MTR (5-methyltetrahydrofolate-homocysteine methyltransferase)
- SMARCA1 (SNF2 related chromatin remodeling ATPase 1)
- CHORDC1 (cysteine and histidine rich domain containing 1)
- CAPS2 (calcyphosine 2)
